DisGeNET Gene-Disease Associations
Organism: Homo sapiens
Source: Harmonizome
Gene-disease associations sourced from curated repositories, GWAS catalogues, animal models and the scientific literature

ACTB, CXCL8 (Dysentery, Bacillary)
INPP5E (Renal Dysplasia Diffuse Cystic)
APRT, NLRP3 (Crystal Nephropathy)
FLNB (Distal Tapering Femur)
KMT2A (Testicular Sarcoma)
KIRREL2 (Prolonged Epileptic Seizure)
IFNA1, IFNA13, IL12A (Periductal Mastitis)
ETV6, MYO5A, NTRK3 (Spindle Cell Nevus Of Reed)
JAG1, JAG2, MDM2, NOTCH1, NOTCH4 (Desmoplastic Ameloblastoma)
MTHFR, PC, PROC, PROS1, SERPINC1 (Superficial Thrombophlebitis; Inflammation of a superficial vein associated with venous thrombosis (blood clot formation within the vein). (Human Phenotype Ontology, HP_0002638))
TP53 (Metastatic Pancreatic Neuroendocrine Carcinoma)
COL9A2, COL9A3, DRD2 (Oculoskeletal Dysplasia)
NOS3 (Hypertension, Resistant To Conventional Therapy)
FTCD (Inherited Disorder Of Folate Metabolism)
MCM3AP, MYH14 (Peripheral Neuropathy; A neuropathy that is located_in nerves of the peripheral nervous system. (Human Disease Ontology, DOID_0060053))
CXCL10, CXCR3, KIR2DL2, KIR2DL3, LIPE (Borderline Leprosy; A leprosy that results in small numerous red irregularly shaped plaques. (Human Disease Ontology, DOID_1023))
SMARCB1 (Mediastinal Cyst)
TFAP2A (Supraauricular Pit; Benign congenital lesion of the supraauricular soft tissue consisting of a blind-ending narrow tube or pit. (Human Phenotype Ontology, HP_0008606))
TRPV4 (Relatively Short Spine)
PAX6 (Unilateral Microphthalmos)
APC, CTNNB1 (Ovarian Microcystic Stromal Tumor)
CCL5, CXCL8, THBD (Acute Promyelocytic Leukaemia Differentiation Syndrome)
CHST6, LCAT, TAT, TGFBI, VSX1 (Macular Corneal Dystrophy; A corneal dystrophy that is characterized by corneal haze, bilateral loss of vision, eventually necessitating corneal transplantation resulting from progressive punctate opacities in the cornea. (Human Disease Ontology, DOID_2565))
CTSL, TES (Infection By Toxocara Canis)
PRNP (Acquired Cjd)
RAB5A (Increased Drug Tolerance)
AKT1, CTNNB1, HSP90B1, PTEN (Squamous Cell Metaplasia)
AMELY, ENAM, MMP20, WDR72 (Odontogenesis Imperfecta)
ABCC1, FOXP3, NCF2, S100A8, TGM2 (Duodenitis)
TP53 (Bowenoid Papulosis Of Penis)
